decreased spermatogonia number
Mus musculus, Mouse Genome Informatics, Mammalian Phenotype annotations of single-gene genotypes

decrease in the numbers of the large unspecialized male germ cells that give rise to spermatocytes

Identifier: MP:0014617
Synonyms: reduced spermatogonium count
Parent terms: is a decreased male germ cell number; is a abnormal spermatogonia number
Child terms with annotated genes: absent spermatogonia (4)

Genes whose perturbation gives this phenotype (16):
- Pramel1 (PRAME like 1): Pramel1<em1Liuw>/Pramel1<em1Liuw> PMID:37781892
- Zbtb16 (zinc finger and BTB domain containing 16): Zbtb16<tm1Ppp>/Zbtb16<tm1Ppp> PMID:15156143
- Nxf2 (nuclear RNA export factor 2): Nxf2<tm1.2Jw>/Y PMID:19345203
- Rpl39l (ribosomal protein L39-like): Rpl39l<em1Hqi>/Rpl39l<em1Hqi> PMID:34825148
- Pik3cb (phosphatidylinositol-4,5-bisphosphate 3-kinase catalytic subunit beta): Pik3cb<tm1.1Ehi>/Pik3cb<tm1.1Ehi> PMID:20053680
- Tspyl5 (testis-specific protein, Y-encoded-like 5): Tspyl5<em1Yuya>/Tspyl5<em1Yuya> PMID:38185096
- Rnf8 (ring finger protein 8): Rnf8<Gt(RRR260)Byg>/Rnf8<Gt(RRR260)Byg> PMID:20385750; Rnf8<Gt(AS0574)Wtsi>/Rnf8<Gt(AS0574)Wtsi> PMID:20385750
- Wfs1 (wolframin ER transmembrane glycoprotein): Wfs1<tm1Koks>/Wfs1<tm1Koks> PMID:19664290
- Acvr2a (activin receptor IIA): Acvr2a<tm1Zuk>/Acvr2a<tm1Zuk> PMID:11416011
- Dhh (desert hedgehog): Dhh<tm1Amc>/Dhh<tm1Amc> PMID:11090455
- Etv5 (ets variant 5): Etv5<tm1Kmm>/Etv5<tm1Kmm> PMID:16107850
- Phyh (phytanoyl-CoA hydroxylase): Phyh<tm1Safe>/Phyh<tm1Safe> PMID:19004801
- Brip1 (BRCA1 interacting protein C-terminal helicase 1): Brip1<Gt(RRI409)Byg>/Brip1<Gt(RRI409)Byg> PMID:26637282
- Cirbp (cold inducible RNA binding protein): Cirbp<tm1Jfuji>/Cirbp<tm1Jfuji> PMID:22711815
- Ranbp9 (RAN binding protein 9): Ranbp9<Gt(RHA056)Byg>/Ranbp9<Gt(RHA056)Byg> PMID:21561988
- Fshb (follicle stimulating hormone beta): Fshb<tm1Zuk>/Fshb<tm1Zuk> PMID:11416011

Further genes annotated to more specific terms (3):
- Fancm (Fanconi anemia, complementation group M)
- Mcm9 (minichromosome maintenance 9 homologous recombination repair factor)
- Usp1 (ubiquitin specific peptidase 1)
